Organism: Homo sapiens
Source: Harmonizome

negative regulation of bone development: GREM1, LILRB1, LTF
  Any process that stops, prevents or reduces the frequency, rate or extent of bone development. (Gene Ontology, GO_1903011)
itp metabolic process: AK3, ITPA
  The chemical reactions and pathways involving ITP, inosine triphosphate. (Gene Ontology, GO_0046041)
regulation of interferon-beta secretion: LILRB1
  Any process that modulates the frequency, rate, or extent of interferon-beta secretion. (Gene Ontology, GO_0035547)
atrioventricular valve development: GJA5, PITX2, TBX20
  The progression of the atrioventricular valve over time, from its formation to the mature structure. (Gene Ontology, GO_0003171)
carotenoid metabolic process: BCO2
  The chemical reactions and pathways involving carotenoids, tetraterpenoid compounds in which two units of 4 isoprenoid residues joined head-to-tail are themselves joined tail-to-tail. (Gene Ontology, GO_0016116)
glycolate metabolic process: HAO1, IGF1, PARK7
  The chemical reactions and pathways involving glycolate, the anion of hydroxyethanoic acid (glycolic acid). (Gene Ontology, GO_0009441)
geranylgeranyl diphosphate metabolic process: GGPS1
  The chemical reactions and pathways involving geranylgeranyl diphosphate, a polyprenol compound involved in the biosynthesis of a variety of terpenoids including chlorophylls, carotenoids, tocopherols, plastoquinones, and the plant hormones gibberellins. (Gene Ontology, GO_0033385)
guanine metabolic process: GDA, HPRT1, PRTFDC1
  The chemical reactions and pathways involving guanine, 2-amino-6-hydroxypurine, a purine that is one of the five main bases found in nucleic acids and a component of a number of phosphorylated guanosine derivatives whose metabolic or regulatory functions are important. (Gene Ontology, GO_0046098)
negative regulation of centriole replication: BRCA1, CDK5RAP2, CHMP2A, TRIM37
  Any process that stops, prevents, or reduces the frequency, rate or extent of centriole replication. (Gene Ontology, GO_0046600)
trachea gland development: EDA, EDARADD, LEF1
  The progression of a trachea gland over time, from its formation to the mature structure. Trachea glands are found under the mucus of the trachea and secrete mucus, and agents that help protect the lung from injury and infection. (Gene Ontology, GO_0061153)
negative regulation of endothelial cell development: S1PR3
  Any process that stops, prevents or reduces the frequency, rate or extent of endothelial cell development. (Gene Ontology, GO_1901551)
myoblast development: SDC1, SOX15
  The process whose specific outcome is the progression of the myoblast over time, from its formation to the mature structure. A myoblast is a mononucleate cell type that, by fusion with other myoblasts, gives rise to the myotubes that eventually develop into skeletal muscle fibers. (Gene Ontology, GO_0048627)
nose development: CHD7, HESX1, RDH10, RPGRIP1L
  The process whose specific outcome is the progression of the nose over time, from its formation to the mature structure. The nose is the specialized structure of the face that serves as the organ of the sense of smell and as part of the respiratory system. Includes the nasi externus (external nose) and cavitas nasi (nasal cavity). (Gene Ontology, GO_0043584)
integrin biosynthetic process: COL5A1
  The chemical reactions and pathways resulting in the formation of integrins, a large family of transmembrane proteins that act as receptors for cell-adhesion molecules. (Gene Ontology, GO_0045112)
notochord cell development: EPHA2
  The process whose specific outcome is the progression of a notochord cell over time, from its formation to its mature structure. Cell development does not include the steps involved in committing a cell to a specific fate. (Gene Ontology, GO_0060035)
uridine metabolic process: UPP1, UPP2
  The chemical reactions and pathways involving uridine, uracil riboside, a ribonucleoside very widely distributed but occurring almost entirely as phosphoric esters in ribonucleotides and ribonucleic acids. (Gene Ontology, GO_0046108)
bronchiole development: HOXA5, TCF21
  The biological process whose specific outcome is the progression of a bronchiole from an initial condition to its mature state. This process begins with the formation of the bronchiole and ends with the mature structure. A bronchiole is the first airway branch that no longer contains cartilage; it is a branch of the bronchi. (Gene Ontology, GO_0060435)
cellular response to temperature stimulus: HTR1B, HTR2B, KCNK4
  Any process that results in a change in state or activity of a cell (in terms of movement, secretion, enzyme production, gene expression, etc.) as a result of a temperature stimulus. (Gene Ontology, GO_0071502)
pyramidal neuron development: ATG7, ATP7A, FGFR2, OGDH, PLXNA3, UQCRQ
  The progression of a pyramidal neuron from its initial formation to its mature state. (Gene Ontology, GO_0021860)
d-ribose metabolic process: NUDT5, RBKS
  The chemical reactions and pathways involving D-ribose (ribo-pentose). As beta-D-ribofuranose, D-ribose forms the glycose group of all ribonucleosides, ribonucleotides and ribonucleic acids, and also of ribose phosphates, various glycosides, some coenzymes and some forms of vitamin B12. (Gene Ontology, GO_0006014)
pancreatic a cell development: PAX6
  The process whose specific outcome is the progression of a pancreatic A cell over time, from its formation to the mature structure. A pancreatic A cell is a cell in the pancreas that secretes glucagon. (Gene Ontology, GO_0003322)
oxylipin metabolic process: ALOX12
  The chemical reactions and pathways involving any oxylipin, any of a group of biologically active compounds formed by oxidative metabolism of polyunsaturated fatty acids. (Gene Ontology, GO_0031407)
d-gluconate metabolic process: IDNK, PGD
  The chemical reactions and pathways involving D-gluconate, the anion of D-gluconic acid, the aldonic acid derived from glucose. (Gene Ontology, GO_0019521)
cerebellar molecular layer development: CACNA1A
  The process whose specific outcome is the progression of the cerebellar molecular layer nerve over time, from its formation to the mature structure. The molecular layer is the outermost layer of the cerebellar cortex. It contains the parallel fibers of the granule cells, interneurons such as stellate and basket cells, and the dendrites of the underlying Purkinje cells. (Gene Ontology, GO_0021679)
oxygen metabolic process: FMO2, ME3, NOX1
  The chemical reactions and pathways involving diatomic oxygen (O2). (Gene Ontology, GO_0072592)
negative regulation of integrin activation: KIF14, PTGER4
  Any process that stops, prevents, or reduces the frequency, rate, or extent of integrin activation. (Gene Ontology, GO_0033624)
proximal tubule development: AQP11, DLL1, HEYL, PKD1
  The process whose specific outcome is the progression of the proximal tubule over time, from its formation to the mature structure. In mammals, the proximal tubule is a nephron tubule that connects Bowman's capsule to the descending thin limb of the loop of Henle. It has a brush border epithelial morphology. (Gene Ontology, GO_0072014)
branching morphogenesis of a nerve: DLX2, DRD2, EPHA7, FGFR2
  The process in which the anatomical structures of branches in a nerve are generated and organized. This term refers to an anatomical structure (nerve) not a cell (neuron). (Gene Ontology, GO_0048755)
floor plate development: CHRD, COBL, FERD3L, FOXB1, STIL
  The progression of the floor plate over time from its initial formation until its mature state. (Gene Ontology, GO_0033504)
nuclear speck organization: SRPK2
  A process that is carried out at the cellular level which results in the assembly, arrangement of constituent parts, or disassembly of nuclear specks, a class of nuclear body in which splicing factors are localized. (Gene Ontology, GO_0035063)

Collection: GO Biological Process Annotations 2015
